Organism: Homo sapiens
Source: Harmonizome dataset DGIdb Drug Targets 2026
Set type: drug
Association: protein-drug associations by data aggregation and curation
Measurement: association by data aggregation

Genes (14):
- CFL1 (cofilin 1)
- JUN (Jun proto-oncogene, AP-1 transcription factor subunit)
- CDK1 (cyclin dependent kinase 1)
- RXRA (retinoid X receptor alpha)
- MTOR (mechanistic target of rapamycin kinase)
- PPARD (peroxisome proliferator activated receptor delta)
- PPARG (peroxisome proliferator activated receptor gamma)
- CBX1 (chromobox 1)
- TP53 (tumor protein p53)
- CYP2C19 (cytochrome P450 family 2 subfamily C member 19)
- GMNN (geminin DNA replication inhibitor)
- NFE2L2 (NFE2 like bZIP transcription factor 2)
- CYP3A4 (cytochrome P450 family 3 subfamily A member 4)
- AR (androgen receptor)

Gene set: ROTENONE
A member of the class of rotenones that consists of 1,2,12,12a-tetrahydrochromeno[3,4-b]furo[2,3-h]chromen-6(6aH)-one substituted at position 2 by a prop-1-en-2-yl group and at positions 8 and 9 by methoxy groups (the 2R,6aS,12aS-isomer). A non-systemic insecticide, it is the principal insecticidal constituent of derris (the dried rhizome and root of Derris elliptica). (Chemical Entities of Biological Interest Ontology, CHEBI_28201)
Link: https://dgidb.org/results?searchType=drug&searchTerms=ROTENONE
